# hsa-let-7c-5p (part 4 of 4)

Organism: Homo sapiens
Source: DIANA-TarBase v9

Targets supported by HITS-CLIP, PAR-CLIP, continued:
GMEB2, CMIP, SNAPC4, TLE2, SHROOM3, SIPA1L1, RALGAPA1, YBX3, HELZ, PLEKHO1, ZNF776, EMSY, USP30, PLEC, LCLAT1, MYNN, SCAMP5, GLI2, ALAD, BMP2, LUC7L, TINAGL1, SEC23B, PMEPA1, CST3,
FANCA, LIFR, CEP120, STRAP, ZNF296, SNTB2, XPO1, MED28, OSBPL9, KIF5C, H3C11, LAMC3, PKM, SERINC3, ERBB3, TIMM10B, ZNF557, BAZ2A, FOXP4, GALK1, VMA21, PAN3, LRRC8A, UBQLN2, RCC1,
MTA2, KIF3C, MVP, PSEN2, SVIL, RPS6, GLMP, RNF20, CRYZL1, H2AZ2, DCAKD, UFSP2, SCARB2, SCAP, SELENOK, TRABD, POGLUT1, HELB, MOSMO, TTLL12, SNX3, ACER3, NELFB, RTL8C, ISG20L2,
PPP6R2, RNF34, DOK3, NCKIPSD, DHRS3, CAPN2, SLC35B2, FAM219A, FLNB, MYO1F, CLSTN1, SH3GLB2, TRAPPC9, EAF1, C6orf120, IQGAP3, SLC25A37, OGFOD1, NCOA6, NAGA, NUP155, DNAJA3, RNF19A, MLEC, CUTA,
AUP1, HOOK1, FASTKD1, KNL1, STARD3NL, KLF11, BLTP3A, MPV17, YKT6, SPNS1, PER2, ORMDL2, FEN1, OAT, OTUD1, TCOF1, SMPDL3A, CSK, SAMD1, RB1CC1, DMPK, CCSER1, TUBGCP3, NINJ1, UBE2A,
RTN4RL1, BRD4, ATF6, UNKL, WDR91, INCENP, TUBB, SLC25A33, PHF19, NPHP3, UQCRC1, SCAMP4, PIEZO1, MFN1, SEC14L2, BCOR, HLA-E, SNRPC, NAA10, FZR1, KDM6B, ATM, MAP1B, CLSTN3, MRPS31,
WDR6, CALM3, ABI2, SLC68A1, EREG, PBX2, LYST, FARSA, ABCA3, FASN, CFAP97, RGMA, BRAF, RBL1, PYURF, RAB30, COMMD2, MAPKBP1, SLC35E1, TTC9C, P3H3, RIC1, NAV1, MTHFR, AP5B1,
PHLDA1, MCM3AP, RNPEP, WNT9A, ZNF791, SUGT1, SOS2, ADGRL2, PRP4K, PLA1A, NDUFA3, PHACTR4, KIF13A, TRIOBP, ZNF710, ZMYM4, GAS1, GATAD2B, SLBP, PAPOLG, PCF11, C1orf21, ANKRA2, CSNK1D, BTBD3,
CLEC16A, ARHGAP12, SLC66A1, SLC7A1, PSMD3, PCBP2, KREMEN1, ZNF260, MED16, SNX29, TSPAN14, NFKBIB, SNX14, HERC2, MRPL17, CAD, MICALL1, ACTR5, UTY, TTLL5, NDST2, DNAJA4, LSM14A, PPP1CB, NAPB,
VPS53, PPP4R3A, YAF2, RGL1, RUBCN, PITPNB, PIK3C2B, FAM168A, STIMATE, PTCH1, USP15, ZMYND8, TMEM161A, SPTBN4, ZNF506

Targets supported by HITS-CLIP, PAR-CLIP, RNA-Seq (42):
ADGRG1, ATP6V1F, CANT1, CARNMT1, CDC25A, CDC34, CLCN5, CPA4, CRYBG1, DSG2, ELF4, ENTREP3, FAM217B, FOXP1, GLB1, HMGA1, LGR4, NEK7, NRAS, P2RX5, PGAP6, PPT2, PRKAR2A, PXDN, SACS,
SERPINE1, SHISA5, SLC25A13, SLC30A7, SLC35A2, SLC5A6, SLC61A1, SLC7A6, SMIM13, SPCS3, TGFBR1, TMED5, TNFSF9, TTYH3, USP38, VAMP3, XPO4

Targets supported by HITS-CLIP, PAR-CLIP, RNA-Seq, qCLASH (5):
SLC35F5 RPS6KB2 RHOBTB3 THBS1 PLXND1

Targets supported by HITS-CLIP, PAR-CLIP, TRAP, qCLASH (1):
- MYC (MYC proto-oncogene, bHLH transcription factor)

Targets supported by HITS-CLIP, PAR-CLIP, qCLASH (93):
- ADCY3 (adenylate cyclase 3)
- AJUBA (ajuba LIM protein)
- ALG3 (ALG3 alpha-1,3- mannosyltransferase)
- AMOTL2 (angiomotin like 2)
- ARRDC3 (arrestin domain containing 3)
- BMP5 (bone morphogenetic protein 5)
- BZW1 (basic leucine zipper and W2 domains 1)
- C19orf53 (chromosome 19 open reading frame 53)
- CCND1 (cyclin D1)
- CCNG1 (cyclin G1)
- CCT2 (chaperonin containing TCP1 subunit 2)
- CEBPD (CCAAT enhancer binding protein delta)
- CHD1 (chromodomain helicase DNA binding protein 1)
- CHD4 (chromodomain helicase DNA binding protein 4)
- CHIC1 (cysteine rich hydrophobic domain 1)
- COIL (coilin)
- COL4A1 (collagen type IV alpha 1 chain)
- CRNKL1 (crooked neck pre-mRNA splicing factor 1)
- CRYBG3 (crystallin beta-gamma domain containing 3)
- DST (dystonin)
- DUSP1 (dual specificity phosphatase 1)
- E2F4 (E2F transcription factor 4)
- EEF1AKMT4 (EEF1A lysine methyltransferase 4)
- EGR1 (early growth response 1)
- EIF3J (eukaryotic translation initiation factor 3 subunit J)
- EIF4B (eukaryotic translation initiation factor 4B)
- ENSG00000250644
- ENTPD7 (ectonucleoside triphosphate diphosphohydrolase 7)
- EPAS1 (endothelial PAS domain protein 1)
- EXOC4 (exocyst complex component 4)
- FAF2 (Fas associated factor family member 2)
- FBRSL1 (fibrosin like 1)
- FBXO28 (F-box protein 28)
- FLNA (filamin A)
- FN1 (fibronectin 1)
- FSTL1 (follistatin like 1)
- FTH1 (ferritin heavy chain 1)
- GPI (glucose-6-phosphate isomerase)
- HMGB2 (high mobility group box 2)
- INPPL1 (inositol polyphosphate phosphatase like 1)
- IRGQ (immunity related GTPase Q)
- KCMF1 (potassium channel modulatory factor 1)
- KCTD10 (potassium channel tetramerization domain containing 10)
- KDM6A (lysine demethylase 6A)
- KHSRP (KH-type splicing regulatory protein)
- KMT2B (lysine methyltransferase 2B)
- KMT2C (lysine methyltransferase 2C)
- LIMD2 (LIM domain containing 2)
- LRCH4 (leucine rich repeats and calponin homology domain containing 4)
- MAP4K3 (mitogen-activated protein kinase kinase kinase kinase 3)
- MAPK1 (mitogen-activated protein kinase 1)
- MARS1 (methionyl-tRNA synthetase 1)
- MBD2 (methyl-CpG binding domain protein 2)
- MMD (monocyte to macrophage differentiation associated)
- MRPS2 (mitochondrial ribosomal protein S2)
- MT-CYB (mitochondrially encoded cytochrome b)
- MT-ND2 (mitochondrially encoded NADH dehydrogenase 2)
- MT-ND4 (mitochondrially encoded NADH dehydrogenase 4)
- MT-ND5 (mitochondrially encoded NADH dehydrogenase 5)
- NFAT5 (nuclear factor of activated T cells 5)
- NOC3L (NOC3 like DNA replication regulator)
- NRDC (nardilysin convertase)
- OSBP (oxysterol binding protein)
- PABPC1 (poly(A) binding protein cytoplasmic 1)
- PANK3 (pantothenate kinase 3)
- PDS5A (PDS5 cohesin associated factor A)
- PEX11B (peroxisomal biogenesis factor 11 beta)
- PPP1CC (protein phosphatase 1 catalytic subunit gamma)
- QARS1 (glutaminyl-tRNA synthetase 1)
- RBMS2 (RNA binding motif single stranded interacting protein 2)
- REV3L (REV3 like, DNA directed polymerase zeta catalytic subunit)
- RNF115 (ring finger protein 115)
- RPN2 (ribophorin II)
- SECISBP2 (SECIS binding protein 2)
- SFSWAP (splicing factor SWAP)
- SKP2 (S-phase kinase associated protein 2)
- SLC75A1 (solute carrier family 75 member 1)
- SMCHD1 (structural maintenance of chromosomes flexible hinge domain containing 1)
- SMCR8 (SMCR8-C9orf72 complex subunit)
- SUZ12 (SUZ12 polycomb repressive complex 2 subunit)
- TJP1 (tight junction protein 1)
- TPP2 (tripeptidyl peptidase 2)
- TRIP13 (thyroid hormone receptor interactor 13)
- TUBA4B (tubulin alpha 4b)
- TXNIP (thioredoxin interacting protein)
- UBR4 (ubiquitin protein ligase E3 component n-recognin 4)
- VIM (vimentin)
- WDR46 (WD repeat domain 46)
- ZBTB24 (zinc finger and BTB domain containing 24)
- ZCCHC8 (zinc finger CCHC-type containing 8)
- ZFAND3 (zinc finger AN1-type containing 3)
- ZNF275 (zinc finger protein 275)
- ZNF431 (zinc finger protein 431)

Targets supported by HITS-CLIP, RNA-Seq (8):
- DLX2 (distal-less homeobox 2)
- EMB (embigin)
- MYOCD (myocardin)
- MYORG (myogenesis regulating glycosidase)
- NLN (neurolysin)
- STAC (SH3 and cysteine rich domain)
- UBASH3B (ubiquitin associated and SH3 domain containing B)
- UNC5D (unc-5 netrin receptor D)

Targets supported by HITS-CLIP, RNA-Seq, qCLASH (1):
SLC25A24

Targets supported by HITS-CLIP, qCLASH (10):
- XPC (XPC complex subunit, DNA damage recognition and repair factor)
- ENSG00000285238
- SLC35D2 (solute carrier family 35 member D2)
- APEH (acylaminoacyl-peptide hydrolase)
- ATAD5 (ATPase family AAA domain containing 5)
- ENSG00000259529
- ENSG00000268400
- PDLIM5 (PDZ and LIM domain 5)
- ALG9 (ALG9 alpha-1,2-mannosyltransferase)
- EIF3CL (eukaryotic translation initiation factor 3 subunit C like)

Targets supported by PAR-CLIP (2183):
AAGAB AARS1 AASDHPPT ABCA7 ABCB8 ABCE1 ABHD14A ABHD15 ABHD6 ABI1 ABRACL ABRAXAS1 ABTB2 AC253536.7 ACADM ACAT2 ACCS ACHE ACKR3 ACOT7 ACP1 ACP2 ACSM3 ACTMAP ACY3
ADA ADAM11 ADAM15 ADAM19 ADAM8 ADAMTS18 ADAT2 ADAT3 ADCK2 ADCY7 ADCY9 ADD3 ADGRE1 ADGRF1 ADGRF4 ADISSP ADPGK ADPRH ADRA2C AEN AFMID AGAP2 AGAP3 AGBL2 AGFG2
AGTRAP AHR AICDA AIG1 AIM2 AIRIM AK2 AKAP17A AKAP19 AKR1A1 AL157392.5 ALDH16A1 ALDH1B1 ALG10B ALG11 ALKBH2 ALKBH5 AMH AMMECR1 AMN1 AMOTL1 AMPD3 ANAPC1 ANAPC11 ANAPC15
ANAPC7 ANKEF1 ANKRD10 ANKRD13B ANKRD16 ANKRD23 ANKRD27 ANKRD46 ANKRD54 ANKS6 ANO2 ANOS1 ANXA4 AOC1 AOC3 AP1M2 AP1S3 AP2A2 APBA3 APEX2 APLN APMAP APOBEC3F APOLD1 APPL1
APTX AQP3 AREL1 ARF5 ARHGAP30 ARHGAP33 ARHGEF19 ARHGEF2 ARHGEF4 ARHGEF5 ARID4B ARID5A ARL8A ARMC5 ARMC6 ARRDC1 ARRDC4 ARSA ARSD ASAH2 ASB1 ASB8 ASIC3 ASMTL ASPG
ATAD2 ATF7 ATF7IP2 ATG101 ATG16L1 ATG4D ATG5 ATG9B ATOSA ATP11A ATP13A3 ATP1A3 ATP5F1C ATP5F1D ATP5IF1 ATP5MC2 ATP5MC3 ATP5PB ATP5PO ATP6AP1 ATP6V1D ATRAID ATXN3 ATXN7-1 AZIN1
B3GALT5 B3GALT6 B3GNT5 B4GALNT4 BACH1 BARD1 BARHL1 BBLN BBS2 BCAR3 BCAT2 BCDIN3D BCKDK BCL11A BCL2L10 BEND7 BET1L BICD1 BID BIRC5 BLACAT1 BLCAP BLNK BLOC1S2 BLOC1S3
BLOC1S6 BMX BNC2 BNIP1 BOLA2-SMG1P6 BOLA2B BOP1 BRAT1 BRI3 BRME1 BROX BSCL2 BSDC1 BSND BTD BTF3 BTN2A1 C12orf75 C14orf119 C16orf46 C17orf58 C18orf54 C19orf44 C1GALT1 C1orf174
C1orf216 C1orf35 C1orf52 C1QTNF1 C1QTNF6 C2 C21orf91 C3orf38 C4orf46 C5orf34 C8orf33 CA12 CABLES1 CACNB3 CACYBP CADM1 CALCOCO1 CALD1 CALHM2 CALY CAPZA2 CARD8 CARMIL2 CASP7 CASP8
CASP8AP2 CASP9 CAST CASZ1 CAVIN3 CBFA2T2 CBFB CBLN3 CBX3 CBX7 CBX8 CBY1 CC2D1B CCDC107 CCDC116 CCDC117 CCDC14 CCDC171 CCDC174 CCDC28A CCDC28B CCDC32 CCDC43 CCDC61 CCDC69
CCDC86 CCDC9 CCM2L CCN1 CCNE1 CCNL2 CCNO CCNQ CCR1 CCR7 CCT3 CD22 CD226 CD274 CD2BP2 CD38 CD4 CD55 CD74 CD80 CDAN1 CDC40 CDC42BPG CDC42EP1 CDC42EP3
CDCA5 CDCA7 CDH15 CDH3 CDH6 CDK2AP2 CDKL2 CDR2 CEACAM19 CEBPB CENPI CENPX CEP104 CEP162 CEP250 CEP57 CEP63 CEP83 CERS5 CERT1 CFAP107 CFAP298 CFAP68 CFL1 CGRRF1
CHAC1 CHAMP1 CHEK1 CHID1 CHMP2A CHPF2 CHRM2 CHRM4 CHRND CHST6 CHST9 CHTF18 CHURC1 CIITA CILP2 CIRBP CIROP CKAP4 CLASRP CLCC1 CLCN2 CLDN12 CLDN15 CLDN2 CLDN4
CLEC2D CLHC1 CLIC1 CLN5 CLNK CLNS1A CLPTM1L CLTB CMC1 CMPK2 CMTM7 CNIH4 CNKSR1 CNTN1 CNTRL COG2 COL11A2 COL19A1 COL6A1 COMMD10 COMT COP1 COPS7B COPS8 COQ10A
COQ7 COQ9 CORO1A COTL1 COX16 COX19 COX5A COX6A1 COX6C COX7C COX8A CPNE7 CR2 CRACR2B CRAT CRBN CREB3L4 CREBL2 CREBZF CREG1 CROT CRYBG2 CSF2RB CSNK1G2 CSNK2A3
CSTF1 CTNNA1 CTNNAL1 CTNNBL1 CTSC CTU1 CTXN1 CUEDC2 CUTC CWC27 CX3CL1 CXADR CXCL1 CXCL10 CXCL5 CXXC1 CYB561A3 CYB5B CYC1 CYP1B1 CYP24A1 CYP26B1 CYP4F11 CYP51A1 CYREN
CYSTM1 CYTIP DAB2 DACT3 DAPP1 DCAF16 DCAF4L1 DCAF5 DCLRE1C DCPS DDHD2 DDIAS DDIT3 DDIT4 DDR2 DDTL DDX27 DDX39A DDX47 DDX54 DDX56 DEAF1 DENND2D DERL2 DERL3
DFFA DGAT2 DGCR6 DGCR8 DGUOK DHRS2 DHX29 DHX37 DHX8 DIPK2A DIRAS1 DLD DLG5 DLX1 DMBX1 DMKN DNAH1 DNAH3 DNAJB4 DNAJC1 DNAJC10 DNAJC22 DNAJC7 DNAJC9 DNAL4
DNASE1 DNASE2 DNHD1 DNTTIP2 DOC2B DOHH DONSON DPCD DPF1 DPH2 DPH6 DPM1 DPP7 DPP9 DPY30 DRAM1 DRC8 DRD4 DRG1 DRG2 DSC2 DSC3 DUS3L DUSP13B DUT
DVL2 DXO DYNC2LI1 DYRK3 E2F1 EAPP EBP ECSIT ECT2L EDF1 EEF1AKMT2 EEF1D EEIG2 EFNA3 EGF EGLN3 EGR2 EHD2 EID2 EIF2AK2 EIF2B1 EIF2B4 EIF2B5 EIF2D EIF3C
EIF3G EIF4E ELF1 ELMO2 ELOC ELP4 ELP5 ELP6 EMC6 EMC8 EME2 EMG1 EML2 ENHO ENOX1 ENSA ENSG00000173366 ENSG00000251537 ENSG00000255730 ENSG00000258674 ENSG00000258881 ENSG00000260836 ENSG00000270299 ENSG00000284292 ENSG00000285304
ENTPD1 ENTPD5 ENY2 EPDR1 EPHB3 EPHX1 EPOP ERCC2 ERCC4 ERCC6L2 ERFL ERLEC1 ERO1B ERRFI1 ESCO2 ESF1 ESPN ETFBKMT ETFRF1 ETV5 ETV6 EVA1B EVI2B EXO1 EXOC7
EXOG EXOSC4 EXOSC9 EXPH5 EYA1 EYS FAAH FAAP20 FABP3 FADS1 FAM107B FAM110A FAM110B FAM111B FAM120AOS FAM131A FAM133A FAM162A FAM167A FAM169A FAM171A2 FAM174A FAM193A FAM199X FAM222A
FAM241A FAM3A FAM50A FAM53C FAM89A FAN1 FANCC FANCG FAS FASTK FAT2 FBRS FBXL12 FBXL15 FBXL19 FBXL3 FBXL6 FBXO34 FBXO46 FBXO6 FCER1G FCGBP FCGR2B FCGRT FCHSD2
FCRL1 FEM1A FERMT1 FEZ2 FGF18 FGF19 FHDC1 FHL2 FHL3 FIGN FIRRM FIZ1 FKBP11 FKRP FLYWCH1 FMC1 FN3KRP FNDC4 FOSB FOXA3 FOXD1 FOXL2 FOXL2NB FOXN2 FOXN4
FOXP3 FPGT-TNNI3K FRK FRMD4B FRMD8 FRZB FSCN1 FSHB FSIP2 FSTL3 FSTL5 FXN FXR1 FXYD5 FYN FYTTD1 GAB3 GABPB2 GABRQ GAK GAL GALC GALE GALNT14 GALNT3
GALNTL6 GALR2 GAR1 GARRE1 GART GATB GATM GCAT GCC1 GCHFR GCLM GCNT2 GCNT4 GCSAM GDPGP1 GEMIN8 GFER GFOD2 GGNBP2 GGPS1 GID4 GID8 GINS3 GINS4 GIPR
GJB2 GJB7 GLA GLI1 GLIPR2 GLRX5 GM2A GNB3 GNB5 GNE GNG2 GNG4 GNL1 GNL3L GNPDA2 GOLGA7 GOLGA8B GON7 GOT1 GP1BB GP5 GPAA1 GPAM GPBAR1 GPBP1
GPR137 GPR150 GPR161 GPR162 GPR179 GPR27 GPR3 GPT GRAMD2A GRHPR GRIA4 GRIN2D GRIP1 GRK4 GRWD1 GSR GSTK1 GSTM4 GSTO1 GTF2H2 GTF3C5 GTPBP10 GTPBP3 GTPBP4 GTPBP6
GTSE1 GUCA1B GUK1 GULP1 H2AC12 H2AC17 H2AZ1 H2BC12L H2BC15 H2BC21 H2BC26 H2BC9 H3-3A H3C7 H4C3 HADHB HASPIN HAUS3 HAUS5 HBE1 HBS1L HCLS1 HDAC10 HDAC2 HDGF
HDHD2 HEBP2 HELQ HEPHL1 HERPUD1 HES2 HES4 HES7 HEXB HEY1 HEYL HGH1 HGS HHEX HINFP HINT1 HINT2 HLA-C HLA-DPA1 HLA-DRA HLA-G HMCES HMG20B HMGB3 HMGCR
HMGN1 HMGXB4 HNF4A HNRNPA3 HNRNPH1 HNRNPK HNRNPU HOMER2 HOXA9 HOXB3 HOXC6 HOXC8 HOXD11 HPS4 HPS6 HRAS HRH1 HRK HS1BP3 HS3ST6 HSBP1 HSD17B1 HSD17B12 HSD17B8 HSF4
HSPA13 HSPA5 HSPA9 HSPB8 HTRA4 HYAL4 HYCC1 IAPP ICAM1 ICOSLG IDH3A IFIH1 IFIT3 IFIT5 IFITM1 IFITM2 IFITM3 IFNAR2 IFNGR1 IFNGR2 IFNLR1 IFT140 IFT43 IGFN1 IGSF21
IKZF1 IL10 IL15 IL17RB IL1A IL1B IL2RB IL2RG IL40 IL4R IMP3 IMPDH2 INAFM1 INAFM2 INAVA INKA2 INO80B INO80E INPP1 INPP5D INPP5J INTS10 INTS11 INTS12 INTS13
INTS6 INTS6L IPO11 IPO4 IQANK1 IQCC IQCH IRAG2 IRAK1 IRF2 IRF4 IRF5 IRF6 IRF8 IRF9 IRS4 ISCA1 ISL2 ISY1-RAB43 ITGA3 ITGA4 ITGB1 ITPK1 IVD JAG2
JAK3 JMJD1C JMJD8 KANK2 KAZN KCNC4 KCNG1 KCNH2 KCNJ12 KCNJ14 KCNK1 KCNN2 KCNN3 KCNQ4 KCTD1 KCTD14 KCTD19 KDELR2 KHDC4 KHDRBS1 KHDRBS3 KIAA0040 KIF13B KIF15 KIF18A
KIF22 KIF24 KIF26A KIF5B KIFC1 KLC1 KLF13 KLF14 KLF16 KLF17 KLF2 KLF8 KLHL23 KLHL28 KLHL8 KLK10 KLK2 KLK3 KLK4 KLK6 KLRD1 KMT2E KMT5A KRABD4 KRABD5
KRI1 KRT81 KRTAP4-4 KRTDAP KSR1 KSR2 KYNU L2HGDH LAG3 LAGE3 LAMTOR2 LAMTOR4 LAMTOR5 LARP6 LARP7 LAT2 LBH LCK LDLRAD3 LENEP LEO1 LETM2 LHFPL2 LILRB1 LIMD1
LIMS3 LIMS4 LIN28B LINC03040 LINGO1 LIPE LMAN2 LMF2 LNX2 LOC102723971 LOC102724428 LPAR3 LPIN2 LPIN3 LPXN LRATD1 LRFN1 LRIF1 LRP12 LRP3 LRRC14 LRRC26 LRRC40 LRRC47 LRRC52
LRRC8C LRRK1 LRRN1 LSM1 LSM12 LSM2 LSM3 LSM4 LSM6 LSR LTA LTO1 LURAP1 LUZP1 LY6E LYN LYPLAL1 LZTS2 M6PR MACC1 MACROD1 MAFF MAGEA10 MAGEA12 MAGEB2
MAGEH1 MAGI3 MAIP1 MALSU1 MANBA MANBAL MANSC1 MAP1S MAP2K7 MAP3K14 MAP3K20 MAP4K1 MAPDA MAPK13 MARCHF2 MARCHF3 MAT1A MAT2B MAX MBD1 MBD3 MBD4 MBP MC1R MCAM
MCCC1 MCCC2 MCRIP1 MCRIP2 MDFI MEAK7 MECP2 MED10 MED15 MED17 MED21 MED26 MED29 MED31 MED6 MED9 MEGF8 MELTF MEP1B METAP1D METRN METRNL METTL21A METTL25B METTL26
MEX3B MFAP3 MFF MGARP MGST1 MIB1 MICOS10 MID1IP1 MKI67 MKLN1 MKS1 MLF2 MLLT1 MLX MMAA MMADHC MNMIP1 MNX1 MOB1B MOB2 MOB3C MOB4 MOK MON1A MORC4
MPDU1 MPHOSPH10 MPHOSPH6 MPZL1 MPZL3 MREG MRM1 MRM2 MROH6 MRPL10 MRPL14 MRPL15 MRPL16 MRPL18 MRPL19 MRPL28 MRPL3 MRPL37 MRPL42 MRPL43 MRPL47 MRPL49 MRPL51 MRPL57 MRPL9
MRPS12 MRPS14 MRPS18B MRPS34 MRRF MRTO4 MS4A1 MSH5 MSI1 MSL3 MSMP MSN MST1R MTERF4 MTFR2 MTHFD1L MTHFS MTMR1 MTRNR2L1 MTRNR2L6 MTRNR2L8 MTX1 MUC22 MUC5B MUSK
MVB12A MXD1 MXD3 MYBBP1A MYBPC3 MYD88 MYH14 MYLK2 MYO18B MYO1G MYPN MZB1 MZT1 MZT2A N4BP1 NAA11 NAA20 NAA40 NAALADL2 NABP2 NACA NAE1 NAGPA NAGS NANOS1
NAP1L3 NAPA NAPEPLD NAT1 NAT10 NBPF14 NCF2 NCKAP1L NCSTN NDC80 NDEL1 NDFIP1 NDUFA12 NDUFA2 NDUFA6 NDUFB2 NDUFC1 NDUFS2 NDUFS4 NDUFS7 NECAP2 NECTIN4 NEK1 NEK10 NELFA
NENF NEU3 NFATC1 NFIB NFIL3 NFKBIA NFKBIE NFKBIL1 NFXL1 NFYB NFYC NGLY1 NGRN NIP7 NIPAL1 NKAP NKD1 NKD2 NKIRAS2 NKX1-2 NKX3-1 NKX3-2 NKX6-1 NLRP7 NME1
NME1-NME2 NME4 NMNAT1 NMRAL1 NMU NOA1 NOB1 NOL9 NOMO2 NOP16 NOP9 NPAS1 NPC1L1 NPDC1 NPIPB3 NPIPB5 NPR1 NPR2 NQO2 NR1D1 NR2E1 NR4A3 NR5A2 NRG1 NRSN2
NRTN NSDHL NSL1 NSMAF NSMCE3 NSMF NT5C3A NTHL1 NTSR1 NUAK1 NUB1 NUCB2 NUCLEOLIN NUDCD1 NUDCD2 NUDT1 NUDT16L1 NUDT18 NUDT19 NUDT4 NUDT9 NUP35 NUP42 NUP50 NUP88
NXN NYAP1 OARD1 OAS1 OAS2 OAS3 OASL OAZ1 OAZ3 OBSL1 OGFOD3 OR10T2 OR51B4 OR5B12 OR5B21 OR5K1 ORC1 OSBPL5 OSBPL7 OSGIN1 OSGIN2 OSR2 OTUD4 OXNAD1 OXSM
P2RX4 P2RY10 P3H2 P4HB PACC1 PACRGL PACSIN2 PACSIN3 PAFAH1B2 PAGR1 PALD1 PARD6B PARD6G PARP10 PARP15 PARP16 PARP9 PAX9 PCBP4 PCDHB15 PCDHB2 PCDHB8 PCED1B PCMTD2 PCTP
PDE4A PDE4D PDGFB PDK1 PDLIM2 PDLIM7 PDP1 PDP2 PDRG1 PEAR1 PEF1 PELI1 PEPD PER1 PES1 PEX10 PEX6 PGAM5 PGBD2 PGGT1B PGPEP1 PHB1 PHEX PHF12 PHF14
PHOSPHO1 PHPT1 PI4K2B PIDD1 PIERCE1 PIGB PIGC PIGL PIGQ PIK3AP1 PIK3C2A PIK3CB PIK3CD PIK3R5 PIM3 PINX1 PIP4P1 PIP5K1B PISD PITPNM1 PITX2 PIWIL1 PKD2 PKMYT1 PKN3
PLA2G1B PLAA PLCB2 PLCH1 PLCL2 PLD1 PLEK PLEKHA2 PLEKHA4 PLEKHB2 PLEKHJ1 PLK1 PLPP1 PLPP3 PML PMM2 PMP22 PNKD PNLIPRP3 PNMA1 PNMA5 PNO1 PNPLA2 PODXL2 POFUT1
POFUT2 POGLUT3 POLA2 POLD3 POLDIP3 POLI POLL POLR1F POLR2C POLR2E POLR2G POLR2M POLR3A POLR3F POMZP3 POP1 POR POSTN POU2AF1 POU2F2 POU4F3 PPA1 PPARA PPARGC1A PPIA
PPIB PPIL1 PPL PPM1B PPM1H PPM1J PPP1CA PPP1R10 PPP1R15B PPP1R1B PPP1R3E PPP1R8 PPP2R5D PPP2R5E PPP3R1 PRAC1 PRAME PRCC PRCP PRDM11 PRDX1 PRKAB1 PRKACA PRKAR1A PRKCH
PRKX PROCR PRPF3 PRPF6 PRPS1 PRPS2 PRR7 PRRG1 PRSS12 PRSS21 PRSS23 PRSS53 PRXL2B PSIP1 PSMA2 PSMA3 PSMA4 PSMB1 PSMC4 PSMD5 PSMG4 PSTPIP2 PTAFR PTCH2 PTGES
PTGES2 PTGR1 PTMA PTMS PTP4A3 PTPN18 PTPN22 PTPN6 PTPRC PTPRS PUM3 PUS1 PWP1 PXDC1 PXMP4 PXT1 PYM1 QPRT R3HCC1 RAB11A RAB11FIP1 RAB11FIP5 RAB15 RAB18 RAB25
RAB37 RAB39A RAB3D RAB7A RAB8A RABAC1 RABIF RABL3 RAC2 RACK1 RAD18 RAD23A RAD9A RADX RAG1 RANBP3 RAP1GAP RAP1GAP2 RASGEF1A RASGRP3 RASL11A RASSF8 RB1 RBBP5 RBBP9
RBM18 RBM45 RBMS3 RBMX RBMXL3 RCC1L RCN1 RCOR2 RCSD1 RDH13 RDX REC8 REEP2 RELA RELL1 RELL2 RELT REM2 RERE REXO2 REXO4 RFNG RGCC RGP1 RGS10
RGS14 RGS2 RHBDD2 RHBDL3 RHEB RHOD RHOF RHOT1 RHOU RIBC2 RIPOR1 RITA1 RMC1 RMDN1 RMDN3 RMI2 RNASEH2C RNASEK-C17orf49 RNASEL RND1 RND3 RNF111 RNF135 RNF138 RNF139
RNF146 RNF181 RNF187 RNF19B RNF229 RNF38 RNF43 RNF6 ROBO3 RPA1 RPF1 RPIA RPL11 RPL13A RPL15 RPL18 RPL22 RPL27A RPL28 RPL3 RPL35A RPL6 RPLP2 RPN1 RPP25
RPP30 RPRD1B RPS12 RPS21 RPS25 RPS28 RPS29 RPS4X RPS4Y1 RPUSD1 RPUSD4 RRM2 RRN3 RRP1 RSU1 RTN4 RTN4R RTTN RUNX1 RUSF1 RUVBL2 RXFP3 RXRA RYK S100A11
S100A14 S100A9 S1PR3 SAE1 SAMD4A SAMD9 SAMSN1 SAP25 SAPCD2 SARM1 SART1 SASS6 SBF1 SCAMP2 SCAND3 SCARB1 SCARF2 SCN4A SCNN1A SCO2 SCRT1 SDC2 SDC4 SDCCAG8 SDF2
SDF2L1 SDK1 SDR39U1 SDR42E1 SEC11A SEC22C SEC31B SECTM1 SEH1L SELPLG SEM1 SEMA3A SEMA3F SEMA4A SEMG2 SENP3 SEPTIN1 SEPTIN2 SEPTIN6 SERPINA11 SERPINB10 SERPINB2 SERTAD3 SETD7 SETMAR
SF3A2 SF3B2 SFN SFXN3 SGPL1 SGSH SGTA SH2B1 SH2D2A SH2D3A SH2D4A SH2D4B SH3GL1 SH3RF3 SH3YL1 SHARPIN SHCBP1 SHFL SHLD3 SIDT2 SIGLEC14 SIGMAR1 SIRAL1 SIRT5 SIVA1
SIX1 SIX2 SLAMF6 SLAMF7 SLC13A4 SLC16A1 SLC16A5 SLC1A6 SLC22A31 SLC24A1 SLC25A10 SLC25A11 SLC25A12 SLC25A19 SLC25A34 SLC27A3 SLC29A3 SLC30A3 SLC30A9 SLC35B3 SLC35E2B SLC35F2 SLC36A1 SLC37A4 SLC38A9
SLC39A4 SLC39A7 SLC39A8 SLC43A1 SLC44A4 SLC45A3 SLC4A11 SLC52A2 SLC7A11 SLC7A6OS SLCO2A1 SLCO5A1 SMAGP SMARCA1 SMARCD3 SMDT1 SMIM29 SMIM8 SMKR1 SMO SMOX SMTN SNAI1 SNAP23 SNAP29
SNAPC2 SNAPIN SNCG SNHG32 SNPH SNRK SNRNP70 SNRPA SNRPD2 SNRPD3 SNRPE SNX6 SOCS2 SORBS3 SORD SOWAHD SOX12 SOX7 SP100 SP140 SP140L SP6 SPATA18 SPATA6 SPATS2
SPATS2L SPC24 SPC25 SPCS2 SPEG SPEM2 SPG7 SPIN3 SPIN4 SPIRE1 SPIRE2 SPMIP1 SPMIP4 SPN SPRY1 SQOR SQSTM1 SRI SRP14 SRP19 SRPRB SRR SRSF6 SRSF7 SRSF9
SS18 SSR1 SSR3 ST6GALNAC6 STAG2 STAU2 STK11 STK38L STMN1 STMP1 STRN3 STX10 STX4 STYXL1 SUB1 SUCLG2 SUFU SUMO3 SUPT4H1 SURF6 SYDE2 SYF2 SYK SYNE3 SYNE4
SYNGR2 SYPL2 SYT17 SYTL3 SYVN1 SZRD1 TAB2 TACR2 TACR3 TADA3 TAF11 TAF12 TAF15 TAF1C TAF7 TAF9 TAFAZZIN TAGAP TAP2 TAPBP TARS2 TAS2R5 TATDN2 TAX1BP3 TBC1D10B
TBC1D17 TBC1D31 TBC1D5 TBC1D8 TBC1D9B TBCCD1 TBCEL TBX21 TCAIM TCF19 TCF20 TCF3 TCF7 TCP1 TCP11L1 TCTN2 TDG TECR TEDC2 TENT4A TENT5A TEP1 TERF2 TESK2 TEX19
TEX261 TFAP4 TFEB TFIP11 TFPI2 TFR2 TG TGS1 THAP6 THEMIS2 THOC3 THOP1 THRA THRAP3 THSD4 THUMPD1 TIFA TIGAR TIMP2 TIPRL TIRAP TKFC TKT TLL2 TLR10
TLR6 TLR9 TLX3 TMA16 TMBIM6 TMCO1 TMED2 TMEM102 TMEM123 TMEM127 TMEM132A TMEM138 TMEM151B TMEM170A TMEM179B TMEM201 TMEM214 TMEM222 TMEM230 TMEM265 TMEM268 TMEM38B TMEM39A TMEM39B TMEM41A
TMEM50A TMEM62 TMEM70 TMEM74 TMEM79 TMEM80 TMEM86A TMEM87A TMEM94 TMEM9B TMPRSS2 TMPRSS3 TMSB4X TMUB1 TNF TNFRSF10C TNFRSF10D TNFSF10 TNFSF12 TNFSF14 TNIP1 TNK1 TOM1 TOMM22 TOMM34
TOMM5 TOPORS TOR1AIP1 TOR2A TOR3A TP53 TP53I11 TP53I3 TP73 TPD52 TPD52L1 TPM2 TPO TPRG1 TPRN TRA2A TRADD TRAF3 TRAIP TRAP1 TRAPPC2L TRAPPC6B TRIB3 TRIM13 TRIM14
TRIM25 TRIM39-RPP21 TRIM4 TRIM47 TRIM52 TRIM58 TRIM65 TRIM68 TRIM72 TRIM8 TRIM9 TRMT1 TRMT10A TROAP TRPC3 TRPM8 TRPV1 TSC22D3 TSC22D4 TSEN34 TSEN54 TSHZ3 TSLIG3C TSPAN31 TSPAN33
TSPAN6 TSPO TSR2 TTC22 TTC39C TTC7A TTI2 TTK TTLL3 TUBA4A TUFM TULP2 TULP3 TUSC2 TUT1 TXNL1 TXNL4A TXNL4B U2SURP UBB UBC UBE2D2 UBE2E2 UBE2F UBE2S
UBE3A UBE3C UBXN2A UCKL1 UMAD1 UNC5CL UPK3BL1 UPRT UQCC2 UQCC6 UQCR10 UQCRFS1 URGCP URI1 USB1 USP18 USP39 USP6 UTP15 UTP4 VASP VCF1 VCL VDR VEPH1
VGF VGLL4 VIPAS39 VPS41 VPS45 VPS52 VPS9D1 VRK3 VSIG10 VSIR VWA7 WBP1L WDR12 WDR37 WDR41 WDR53 WDR5B WDR70 WDR74 WDR82 WHRN WNK4 XAB2 XCR1 XRCC3
XRRA1 XYLT2 YARS2 YDJC YEATS2 YIPF4 YJU2 YRDC ZBTB17 ZBTB18 ZBTB25 ZBTB3 ZBTB35 ZBTB38 ZBTB40 ZBTB44 ZBTB45 ZBTB48 ZC3H15 ZCCHC7 ZDHHC12 ZDHHC4 ZFAND1 ZFP30 ZFP41
ZFP62 ZFP69B ZFPL1 ZFYVE21 ZFYVE27 ZKSCAN5 ZNF101 ZNF136 ZNF138 ZNF189 ZNF197 ZNF202 ZNF211 ZNF213 ZNF215 ZNF217 ZNF224 ZNF230 ZNF250 ZNF268 ZNF273 ZNF28 ZNF287 ZNF3 ZNF316
ZNF317 ZNF319 ZNF320 ZNF331 ZNF33A ZNF347 ZNF391 ZNF394 ZNF395 ZNF397 ZNF408 ZNF41 ZNF425 ZNF428 ZNF429 ZNF432 ZNF436 ZNF439 ZNF441 ZNF449 ZNF45 ZNF469 ZNF473 ZNF513 ZNF518A
ZNF519 ZNF525 ZNF544 ZNF547 ZNF549 ZNF550 ZNF551 ZNF559 ZNF560 ZNF561 ZNF574 ZNF577 ZNF578 ZNF585A ZNF594 ZNF608 ZNF614 ZNF615 ZNF621 ZNF628 ZNF655 ZNF66 ZNF672 ZNF678 ZNF689
ZNF696 ZNF706 ZNF714 ZNF716 ZNF717 ZNF726 ZNF727 ZNF738 ZNF761 ZNF77 ZNF771 ZNF772 ZNF773 ZNF774 ZNF780A ZNF800 ZNF808 ZNF813 ZNF816 ZNF821 ZNF850 ZNF852 ZNF862 ZNF90 ZNF91
ZNF93 ZNHIT6 ZSCAN12 ZSCAN20 ZSCAN9 ZSWIM1 ZWINT ZXDA

Targets supported by PAR-CLIP, RNA-Seq (3):
PLCXD2 PUDP LEPROTL1

Targets supported by PAR-CLIP, qCLASH (1):
- NOS1AP (nitric oxide synthase 1 adaptor protein)

Targets supported by RNA-Seq (2):
DNAJC25-GNG10, VGLL3

Targets supported by qCLASH (5):
- CCDC9B (coiled-coil domain containing 9B)
- FTL (ferritin light chain)
- GSTP1 (glutathione S-transferase pi 1)
- POLR2J2-UPK3BL1 (POLR2J2-UPK3BL1 readthrough)
- RPL41 (ribosomal protein L41)
